Organism: Candida dubliniensis CD36
Source: Gene Ontology annotations
Aspect: molecular function
Evidence codes: IEA electronic annotation

Genes annotated directly: enables, IEA (10):
CD36_28230, CD36_27020, CD36_73870, CD36_28550, ILS1, NCS2, CD36_40920, MSF1, FRS2, CD36_28330

GO term: tRNA binding
Binding to a transfer RNA.
Identifier: GO:0000049
Parent terms: is a RNA binding
